GO term: plasminogen activation
Species: Rattus norvegicus
Database: Gene Ontology annotations
Description: The process in which inactive plasminogen is processed to active plasmin. This process includes cleavage at an internal Arg-Val site to form an N-terminal A-chain and C-terminal B-chain held together by a disulfide bond, and can include further proteolytic cleavage events to remove the preactivation peptide.
Identifier: GO:0031639
Synonyms: cleavage of plasminogen to plasmin
Parent terms: is a zymogen activation
Aspect: biological process
Evidence codes: IBA biological aspect of ancestor; IDA direct assay; IEA electronic annotation; ISO sequence orthology

Genes annotated directly (8):
- Dhcr24 (24-dehydrocholesterol reductase): acts upstream of or within, ISO
- F11 (coagulation factor XI): involved in, IBA; IEA; ISO
- Fgb (fibrinogen beta chain): involved in, IEA; ISO
- H2bc1 (H2B clustered histone 1): acts upstream of or within, ISO
- Klkb1 (kallikrein B1): involved in, IBA; ISO
- Plat (plasminogen activator, tissue type): involved in, IDA PMID:8343497; IEA; IBA; ISO
- Plau (plasminogen activator, urokinase): involved in, IBA; ISO
- Tmprss9 (transmembrane serine protease 9): acts upstream of or within, ISO | involved in, IBA

Genes annotated directly: involved in, ISO (5):
- Apoh (apolipoprotein H)
- Fga (fibrinogen alpha chain)
- Fgg (fibrinogen gamma chain)
- Pgk1 (phosphoglycerate kinase 1)
- Plaur (plasminogen activator, urokinase receptor)
